PLEK
Homo sapiens, Enrichr library Enrichr Submissions TF-Gene Coocurrence

Set type: genes that most often occur with a transcription factor in gene lists submitted by users
Resource: http://amp.pharm.mssm.edu/Enrichr

Genes (299):
ABCA1, ADAM8, ADGRE1, AIF1, ALOX5AP, ANXA1, ANXA2, AOAH, APBB1IP, APOE, ARHGAP25, ARHGAP30, ARHGAP45, ARHGAP9, ARHGDIB, ARPC1B, ATF3, AURKB, B2M, BASP1, BCL3, BHLHE40, BIN2, BIRC3, BLNK,
BTG2, BTK, C1QA, C1QB, C1QC, C3, C3AR1, C5AR1, CAPG, CASP1, CASP4, CCL2, CCL3, CCL4, CCL5, CCR1, CCR2, CCR5, CD14, CD163, CD180, CD274, CD300A, CD36, CD37,
CD38, CD44, CD48, CD52, CD53, CD68, CD69, CD74, CD83, CD84, CD86, CD93, CDKN1A, CEBPB, CLEC7A, CORO1A, COTL1, CSF1R, CSF2RB, CSF3R, CST7, CSTB, CTSB, CTSC, CTSH,
CTSS, CTSZ, CX3CR1, CXCL10, CXCL16, CXCL2, CXCR4, CYBA, CYBB, CYTH4, CYTIP, DDR2, DLC1, DOCK10, DOCK2, DOCK8, DUSP1, DUSP6, EGR1, EMP3, EPSTI1, EVI2A, EVI2B, F13A1, FCER1G,
FCGR2A, FCGR2B, FCGR3A, FERMT3, FGL2, FGR, FN1, FOS, FPR1, FXYD5, FYB1, GADD45B, GBP2, GBP4, GBP5, GIMAP4, GLIPR1, GMFG, GPNMB, GPR183, GPR65, GRN, GZMA, HAVCR2, HCK,
HCLS1, HECA, HMOX1, HOOK2, HOOK3, ICAM1, ID2, IER3, IFI30, IFI44, IFIT2, IFIT3, IFITM1, IFITM3, IGSF6, IKZF1, IL10RA, IL1B, IL1RN, IL2RG, IL7R, INPP5D, IRF1, IRF7, IRF8,
ISG15, ISG20, ITGA4, ITGAL, ITGAM, ITGAX, ITGB2, ITM2C, JCHAIN, JUN, JUNB, KCTD12, KLF6, KLHL6, LAIR1, LAPTM5, LAT2, LCN2, LCP1, LCP2, LGALS1, LGALS3, LGALS3BP, LGALS9, LGMN,
LILRB1, LILRB4, LITAF, LPXN, LSP1, LST1, LY86, LYN, LYZ, MAFB, MAP3K8, MARCKS, MKI67, MMP9, MNDA, MPEG1, MRC1, MS4A7, MSN, MSR1, MYO1F, MYO1G, NAMPT, NCF1, NCF2,
NCF4, NCKAP1L, NCOA3, NFKBIA, NFKBIZ, NIBAN1, NKG7, NLRP3, OAS2, PARP14, PARVG, PIK3AP1, PIK3CG, PIK3R5, PILRA, PLA2G7, PLAC8, PLAUR, PLCG2, PLD4, PLIN2, PRKCB, PSAP, PSMB8, PSMB9,
PTAFR, PTGS2, PTPN6, PTPRC, RAC2, RASSF2, RGS1, RGS10, RGS18, RGS2, RNASE6, RSAD2, RTP4, S100A4, S100A6, S100A8, S100A9, SAMD9L, SAMHD1, SAMSN1, SASH3, SAT1, SELL, SELPLG, SERPINE1,
SGK1, SH3BGRL3, SIRPA, SLA, SLAMF7, SLC11A1, SLC15A3, SLC2A3, SNX10, SOCS3, SOD2, SPI1, SPP1, SRGN, STAB1, STAT1, STX11, SYK, TAGLN2, TAP1, TBXAS1, TENT5C, TFEC, TGFBI, TGM2,
THBS1, THEMIS2, TIMP1, TINAGL1, TLR1, TLR2, TLR7, TNF, TNFAIP2, TNFAIP3, TNFRSF1B, TRAF3, TREM2, TXNIP, TYROBP, UCP2, VAV1, VCAM1, VCAN, VIM, WAS, WDFY4, ZEB2, ZFP36
